# G Protein-Coupled Amine Receptor Activity (GO:0008227)

Organism: Homo sapiens
Source: Enrichr library GO Molecular Function 2026
Set type: genes annotated to a Gene Ontology molecular function
Resource: http://www.geneontology.org/

Genes (29):
TAAR1, CHRM3, TAAR6, HTR1B, CHRM1, CHRM5, HTR4, HRH4, CHRM2, HTR1E, HTR6, HTR2B, HTR1A, CHRM4, HRH3, HTR2A, HTR2C, HTR1F, TAAR2, TAAR9, HTR7, HTR5A, HTR1D, TAAR5, OR5AN1,
DRD4, TAAR8, HRH1, HRH2
